MON1A (Homo sapiens): relations recorded in MSigDB transcription factor motif sets

MON1A has its expression controlled by FOXO4; HMGA1; HOXA4; LEF1; MAX; MEIS1; MYC; MYCN; SP1; STAT1; TP53.